GO term: embryonic organ morphogenesis
Species: Xenopus tropicalis
Database: Gene Ontology annotations
Description: Morphogenesis, during the embryonic phase, of a tissue or tissues that work together to perform a specific function or functions. Morphogenesis is the process in which anatomical structures are generated and organized. Organs are commonly observed as visibly distinct structures, but may also exist as loosely associated clusters of cells that work together to perform a specific function or functions.
Identifier: GO:0048562
Parent terms: is a animal organ morphogenesis; is a embryonic morphogenesis; part of embryonic organ development
Child terms with annotated genes: embryonic heart tube morphogenesis (7); ear morphogenesis (12); embryonic eye morphogenesis (3); embryonic digestive tract morphogenesis (2); notochord morphogenesis (3); embryonic skeletal system morphogenesis (19); otic vesicle morphogenesis (1)
Aspect: biological process
Evidence codes: IEA electronic annotation

Genes annotated directly (1):
- nipbl (NIPBL, cohesin loading factor): acts upstream of or within, IEA

Further genes annotated to more specific terms (45):
hoxb4, ventx2, tmie, ccdc40, mfap5, hoxc11, trim36, sobp, sparc, hoxd9, ttc39c, foxn4, chd7, cemip2, otop1, hoxc3, tcf21, hoxa4, ush1c, otop1.2, hoxc5, not, myo6, setdb2, LOC108648942,
hoxd4, pdgfra, hoxa3, thrb, hoxb3, sox9, LOC101731483, rac1, mfap2, pdzd7, hoxa11, fuz, ctnnd1, hoxd11, hoxa9, hoxd3, whrn, hoxb9, phactr4, id2
